Set: histone H4 acetyltransferase activity
Species: Homo sapiens
Database: Harmonizome dataset GO Molecular Function Annotations 2025
Link: http://amigo.geneontology.org/amigo/term/GO:0010485
Set type: molecular function
Association: gene-molecular function associations from curated gene annotations
Measurement: association by literature curation

Genes (19):
- BRCA2 (BRCA2 DNA repair associated)
- BRD1 (bromodomain containing 1)
- BRPF3 (bromodomain and PHD finger containing 3)
- EP300 (EP300 lysine acetyltransferase)
- GDNF (glial cell derived neurotrophic factor)
- HAT1 (histone acetyltransferase 1)
- ING3 (inhibitor of growth family member 3)
- ING4 (inhibitor of growth family member 4)
- JADE1 (jade family PHD finger 1)
- JADE2 (jade family PHD finger 2)
- KAT5 (lysine acetyltransferase 5)
- KAT6A (lysine acetyltransferase 6A)
- KAT7 (lysine acetyltransferase 7)
- KAT8 (lysine acetyltransferase 8)
- MEAF6 (MYST/Esa1 associated factor 6)
- NAA40 (N-alpha-acetyltransferase 40, NatD catalytic subunit)
- NAA50 (N-alpha-acetyltransferase 50, NatE catalytic subunit)
- NAA60 (N-alpha-acetyltransferase 60, NatF catalytic subunit)
- USP22 (ubiquitin specific peptidase 22)
